Cell type: Macrophage, Intestine, Colon Cancer
Species: Homo sapiens
Database: CellMarker 2.0
Cell Ontology: CL:0000235
Papers: Response gene to complement 32 expression in macrophages augments paracrine stimulation-mediated colon cancer progression. Cell death & disease 2019 (PMID 31601783)
Tissue: Intestine
Condition: Colon Cancer

Marker genes (1):
- CD68 (CD68 molecule): experiment (PMID 31601783)
